# MED14

Organism: Homo sapiens
Source: Enrichr library BioPlex 2017
Set type: proteins that physically interact with the named protein or belong to its complex
Resource: http://bioplex.hms.harvard.edu/

Genes (12):
TCL1B, NR1I3, MED19, MED1, CCNC, CDK8, MED7, BIRC5, CDK19, MED18, MED21, LMO2
